Abnormal Placenta Size (MP:0004258)
Mus musculus, Enrichr library KOMP2 Mouse Phenotypes 2022

Set type: genes associated with a phenotype
Resource: https://www.mousephenotype.org/

Genes (35):
Sufu, Ddx39a, Scrib, Bloc1s2, Fgfr1op2, Ola1, Pus7, Mthfd2, Zwilch, Hmox1, Klb, Ankmy2, Med1, Slc30a9, Hacd1, Adar, Ranbp1, Anapc15, Slc7a7, Shmt2, Gnptab, Focad, St14, Ssr1, Cramp1,
Myh10, Cox7c, Myo18a, Piezo1, Sfmbt2, Ly6e, Cxcr4, Fzr1, Med16, Arhgap28
